Organism: Bos taurus
Source: Gene Ontology annotations
Aspect: biological process
Evidence codes: IMP mutant phenotype

Genes annotated directly (1):
- CSN1S1 (casein alpha s1): involved in, IMP (occurs in theca cell) PMID:24399684

GO term: positive regulation of androstenedione secretion
Any process that activates or increases the frequency, rate or extent of androstenedione secretion.
Identifier: GO:2000839
Synonyms: positive regulation of androst-4-ene-3,17-dione secretion
Parent terms: is a positive regulation of lipid transport; is a positive regulation of hormone secretion; is a regulation of androstenedione secretion
Regulates: positively regulates androstenedione secretion
